GO0005838 proteasome regulatory particle
Homo sapiens, miEAA, miRWalk GO mature

microRNAs (37):
- hsa-miR-149-5p
- hsa-miR-423-3p
- hsa-miR-130b-3p
- hsa-miR-214-3p
- hsa-miR-122-5p
- hsa-let-7b-5p
- hsa-miR-331-3p
- hsa-miR-346
- hsa-miR-324-3p
- hsa-miR-16-5p
- hsa-miR-200a-3p
- hsa-let-7e-5p
- hsa-miR-10a-5p
- hsa-miR-484
- hsa-miR-20a-5p
- hsa-miR-196a-5p
- hsa-miR-93-3p
- hsa-miR-877-3p
- hsa-miR-361-5p
- hsa-miR-24-3p
- hsa-miR-132-3p
- hsa-miR-10b-5p
- hsa-miR-26b-5p
- hsa-miR-221-3p
- hsa-miR-92a-3p
- hsa-miR-186-5p
- hsa-miR-425-5p
- hsa-miR-324-5p
- hsa-miR-19b-3p
- hsa-miR-148a-3p
- hsa-miR-615-3p
- hsa-miR-1180-3p
- hsa-miR-142-3p
- hsa-miR-183-5p
- hsa-miR-320a-3p
- hsa-miR-15b-5p
- hsa-miR-222-3p
